Regulator: Rad54b (RAD54 homolog B (S. cerevisiae))
Species: Mus musculus
Database: RegNetwork

Targets (3):
Cdca2, Kntc1, Rad52
